microRNA set: TMEM120B
Species: Homo sapiens
Database: miEAA, NPInter precursor

microRNAs (2):
- hsa-mir-30c-1
- hsa-mir-4326
